PMC3137930__F8
Homo sapiens, Harmonizome dataset PFOCR Pathway Figure Associations 2023

Analysis of p53 target genes in melanocytes treated with Nutlin-3 for 18 h (Pathway Figure Optical Character Recognition, )

Study: PMC3137930
Link: https://pfocr.wikipathways.org/figures/PMC3137930__F8.html
Set type: pathway

Genes (28):
- NOTCH1 (notch receptor 1)
- TK1 (thymidine kinase 1)
- CASP7 (caspase 7)
- PERP (p53 apoptosis effector related to PMP22)
- SSRP1 (structure specific recognition protein 1)
- CDK2 (cyclin dependent kinase 2)
- DTL (denticleless E3 ubiquitin protein ligase adapter)
- SCO2 (synthesis of cytochrome C oxidase 2)
- KLF7 (KLF transcription factor 7)
- CUL4A (cullin 4A)
- CDCA3 (cell division cycle associated 3)
- CDKN1A (cyclin dependent kinase inhibitor 1A)
- PCNA (proliferating cell nuclear antigen)
- MCM10 (minichromosome maintenance 10 replication initiation factor)
- NFKB2 (nuclear factor kappa B subunit 2)
- CBX1 (chromobox 1)
- KLF10 (KLF transcription factor 10)
- PTEN (phosphatase and tensin homolog)
- GADD45A (growth arrest and DNA damage inducible alpha)
- NOC2L (NOC2 like nucleolar associated transcriptional repressor)
- FOXM1 (forkhead box M1)
- BAX (BCL2 associated X, apoptosis regulator)
- MDM2 (MDM2 proto-oncogene)
- ID3 (inhibitor of DNA binding 3)
- GML (glycosylphosphatidylinositol anchored molecule like)
- TAF6 (TATA-box binding protein associated factor 6)
- TIGAR (TP53 induced glycolysis regulatory phosphatase)
- PIM1 (Pim-1 proto-oncogene, serine/threonine kinase)
